positive regulation of mononuclear cell proliferation
Homo sapiens, miEAA, miRPathDB GO Biological process mature

microRNAs (11):
- hsa-miR-126-3p
- hsa-miR-135a-5p
- hsa-miR-145-5p
- hsa-miR-146a-5p
- hsa-miR-184
- hsa-miR-21-5p
- hsa-miR-34a-5p
- hsa-miR-34b-5p
- hsa-miR-34c-5p
- hsa-miR-451a
- hsa-miR-9-5p
